Disease: autosomal recessive spinocerebellar ataxia 17
Species: Drosophila melanogaster
Database: Alliance of Genome Resources disease annotations
Description: An autosomal recessive cerebellar ataxia that has material basis in homozygous mutation in the CWF19L1 gene on chromosome 10q24.
Identifier: DOID:0080064
Synonyms: CWF19L1-RELATED CONDITION; SCAR17
Parent terms: is a autosomal recessive cerebellar ataxia
Evidence codes: IEA electronic annotation

Associated genes (1):
- CG7741 (uncharacterized protein): implicated via orthology, IEA based on CWF19L1 (Hsa)
